Organism: Homo sapiens
Source: Harmonizome dataset JASPAR Predicted Human Transcription Factor Targets 2025
Set type: transcription factor
Association: target gene-transcription factor associations predicted using known transcription factor binding site motifs
Measurement: association by computational motif search

Genes (1554):
H3C7, RBM14-RBM4, H4C15, IQSEC2, RBM15, CDC25B, CENPB, SOWAHB, CNKSR3, H3C13, N4BP2, WRNIP1, COLEC12, FAM20A, SLC39A13-AS1, SIPA1L3, HTR1D, CHSY1, SCO2, MRPL41, RBM39, CYB5D1, SEC22C, SIPA1L1, MBD4,
GDNF, BRD1, FUBP1, GIPC2, RSL24D1, CAPN15, DENND5B, MAPK8IP1, CHD1, MAZ, SNX5, ARPIN-AP3S2, FOXJ1, UBE2W, PAX8, BCL11B, KCNA3, CMIP, KCND3, APBA1, CNOT6L, TMEM60, SCAF1, NUBP2, GTPBP6,
CC2D1B, PCOLCE2, NOTCH2NLB, GRIN2C, PER3, GRID1, EPHA6, TELO2, WDR77, ANKFY1, COX11, STXBP4, MAPK14, TMEM18, RBM26, THAP2, AGA, LAMP1, CAND1, AAGAB, AGBL3, METTL16, AHCTF1, PACS2, DIDO1,
NGF, SLBP, DNAJC27, ZBTB7A, PRPS2, NCOA2, ZNF394, ESYT2, WASF1, CDC40, BMP8B, ATP5F1E, BHLHE23, GAB2, HNRNPD, RPRD1B, APOLD1, FRYL, ASDURF, SH3BGRL, RFC3, ANKRD34B, PRICKLE1, ATP5F1C, TBX18,
CCDC169-SOHLH2, AP2S1, RBMY1D, SRSF2, METAP2, SPATA2L, HIRIP3, NDUFA10, NKX3-2, NEUROG3, ULK2, RFWD3, FAM89A, GRIK1, TACC3, NFIL3, MYH9, BRD7, HSPA4, HCN4, PRPF38B, GRIK3, EIF4E1B, SNCB, MAD2L1,
KREMEN2, IFT25, SLC38A2, ZNF558, MBD3L1, MRPL40, ANKRD33B, PHYHIPL, DMAP1, SRGAP2, EDRF1, FANCB, MOSPD2, FLT1, ZNF541, ARHGAP35, CLTCL1, TMEM171, ABO, ENOPH1, LRIF1, MINK1, SPIN4, NSMCE4A, NBPF10,
NR3C2, LINC02762, COLEC11, MMP17, SGMS1, OTUD7A, AK8, RORA, MELTF, SNX13, MAGOHB, DRC5, TP53I11, TRMT61B, TBC1D1, SFR1, RAB11FIP2, TUBB8B, GNA13, GDPD5, KLHL25, NES, RBFA, RRP1B, PSMG2,
PSKH1, AZIN2, GRIN3A, MAPRE2, PTPRN, LRIG3, CCNE2, GJD3, FRMD3, RNASEH1, PRNP, TMEM65, PHTF2, MRPL13, ZNF385C, NELL1, SPPL2A, ETV7, SNX3, MYO10, CCDC166, TUBGCP5, DENR, ZZZ3, TSPYL6,
USP54, DHFR2, SIL1, CARMIL1, XPC, LSM3, SKA3, MRPL57, ABI1, FGFR1OP2, INTS13, AP4E1, ERGIC2, NOL11, CCNC, MGLL, WNK3, FOXD1, SLC35B4, H2AC20, NKRF, RC3H2, MAD1L1, CDK12, VTA1,
SRSF4, GPM6B, NANP, FANCA, MNT, DALRD3, ANKRD63, PITX1, DFFA, CCNI, NPRL2, CYB561D2, UPF3B, PDHX, TSPYL5, GRB2, TLE4, DNAJB4, CCDC182, MYSM1, EDEM3, SMARCD2, PIK3C2A, NUCB2, RBM4B,
RIC3, ZNF695, TMEM38A, VPS26C, SLC2A4, RGS9BP, BOLA2B, TROAP, CDV3, PTRH2, ANKRD17, JAG1, NUTM2E, SUMO2, SOBP, UBAC2, POLE4, SESN3, SYT5, MAP2K2, WRAP73, LRP6, EZH2, SLC25A23, GCNT4,
USP9X, NDUFB6, KCNB1, PHGDH, WDR27, AMFR, RPS2, AMZ2, POLK, AGPAT3, LDAH, PTPMT1, SAXO2, EFL1, TSC22D1, HEXIM1, MRPS34, PROC, TGFB1, SLC7A14, TIMELESS, TUT4, CCDC122, ACTA2, NOA1,
POLR2B, ZNF140, TOP3B, TEAD1, SF1, LATS2, RAPGEF1, DSEL, MAP3K1, INTS5, SPRED1, MYBL1, FXYD6-FXYD2, EMD, ZNF260, LAMA4, MICU1, INAFM1, DTWD1, CYTH1, KCNK9, NPTX2, SLC29A2, PALM, DUSP3,
DRGX, ARL4C, DIPK2A, ABCD1, EP400, ZNF629, LARP6, AKR1B1, SWI5, IMMT, SMG9, PLEC, CDC50B, NT5C3A, NRCAM, NOCT, SIM1, BICD1, SRMS, DPYSL4, POLR1B, KITLG, TWIST1, TUBB8, JSRP1,
RBM12, CPNE1, ZSCAN2, H2AC19, CCSAP, GADD45B, SREBF1, MYLK, OLIG3, ANO4, LIN9, SHB, SEC14L2, TESC, KLHL42, MANSC4, WNT6, TARBP1, CCNO, ZNF91, UBE2E2, CEBPG, PCSK5, KCTD15, NPY2R,
TRIM27, ZNF8, ATOH7, ZDHHC7, ANKRD52, TACR1, HSPA6, HSPA12A, USP36, CASQ2, PROKR2, RBM34, HNRNPC, RNF157, POM121C, DONSON, SMG7, KIF3A, ADAM23, MCHR2, GFI1, PROCA1, RUMY3, SRGAP2C, GPN3,
RASL11B, ANKRD26, MCL1, MYZAP, TTI1, MOV10L1, GNPDA1, TNIK, RUNX1T1, ARC, DARS1, DGKK, MKI67, LINGO1, CHAMP1, FBLN5, TNPO2, CENPP, TMEM50B, INO80E, BRD9, TRIP13, ISM2, ANKRD37, GAS6,
DCDC2, PEX2, KYAT1, NCOA6, BNC2, MOCS3, HNRNPDL, RPH3AL, TBL2, CHN1, LIMD2, CHRM4, PSPC1, FOXO3, TIMM17A, ISYNA1, FAHD2A, FST, SPIRE1, SERPINB6, B3GALT1, DCAF1, FOXC1, TBXT, TMEM163,
KDELR2, GTF2F1, NRG2, RALGAPA2, AGTR1, PKMYT1, PRDM6, BTG3, FBLN7, SNX25, EFEMP1, GSC2, CCDC154, PDE10A, PARD6B, BAG2, FZD7, UGGT2, MED12L, TRIM11, TRIM7, PMEPA1, TCF3, KLHL1, IRF3,
NOD1, PKN1, CXADR, SLC24A3, GATAD2B, SYNJ1, BCDIN3D, H2AC11, TP73, TRH, RHBDL3, RBM12B, SUMO1, CAMK1D, CT45A10, NUP93, POLR2J3, LRP12, TRIM47, LYSMD4, RBPMS2, HGSNAT, TMEM128, ATP7B, ALG11,
HMOX2, KCTD8, ZBTB21, CD99, SAP30L, GRIN2A, DDR1, PLXNC1, RASGEF1C, USF2, EGFR, THAP11, SNX33, SH3BGRL3, USP32, TMED10, TMEM160, DHX15, NAAA, TCF25, RUMY1, PIP5KL1, MACROD1, ZNF80, GPR12,
GOLT1A, KDR, IDI1, WDR37, REEP5, LMBR1, SORCS2, ANKRD18B, TYW5, MAIP1, PTK2, STK32A, CD2BP2, PPFIA3, EIF3B, SNX8, ECT2, ELL, HCFC1R1, CFDP1, LDLR, KAT6A, CAMK2D, ZBTB44, ZBTB46,
EXPH5, PRDM5, SYT10, SLC25A11, RPS19, SMNDC1, NCOA4, SSMEM1, MAP10, QRICH1, NKTR, NAA35, GRK4, NCAPG, DCAF16, NSUN3, ARF3, ZNF346, UIMC1, ANKRD13C, PIGN, RELCH, PPP1R2, AKAP1, TAS1R1,
CSDE1, THAP7, NOL9, SRCAP, H2BC21, H2BC18, PSMD5, TAOK1, DBR1, GPATCH3, POU4F1, SLC12A2, GPR156, ADISSP, MAU2, ACTMAP, SMARCA5, PRXL2B, PHF5A, AKAIN1, NUDT19, CEP350, RPS7, KAZALD1, FBN1,
KIF1B, CUL3, LRFN2, ZNF790, THAP1, FSIP1, SLCO5A1, IDH2, ZNF385B, HIBCH, ZKSCAN2, LHX5, DENND6B, IFNGR2, SMIM43, KRABD1, BAZ1B, H3-4, CCNT1, PSMD10, ATG4A, ASAP1, TRNAU1AP, NTSR2, RSRC2,
KNTC1, RPP38, VGLL3, ANKRD62, ATXN1, SNX21, TNNC2, INO80, NELFA, PLPP2, TENM2, PPM1L, ZNF783, MFSD8, UXT, LMBRD2, SLC4A3, CORO7-PAM16, DNAJA3, ITSN1, PRDM9, METTL8, DUS1L, GTF2IRD2B, CCDC61,
CLBA1, CLDN3, RBFOX2, FBXO2, FAM20C, DAZAP1, CRLF3, ABHD18, DDX39A, FUT9, SH3BP2, PCDHA4, HDGFL3, POLGARF, EPB41L4B, NUP54, RRP15, GDF3, CDK17, ZNF251, KLK6, DVL3, SUSD4, TMEM217, TMEM217B,
RECK, BPNT2, LAMTOR2, H2AC6, UNC13B, FOXF1, OSBPL11, ZDHHC21, AMZ1, CAPRIN2, EIF5B, RASD1, PABPC5, ZMIZ1, VKORC1L1, PCBD1, SPTY2D1, CELF1, PRKD2, ZFY, EHD2, DDX50, EVPL, TSR1, NCR3LG1,
PWWP2A, USP4, RANGAP1, BIN1, LMCD1, PKHD1L1, TNFRSF9, TUBB, USP8, NUDT5, CDC123, MRPS35, PPP3CC, B3GALT6, PTGR2, GVQW3, PPCDC, YTHDC1, NSFL1C, GALE, FGF4, EGR1, RAVER2, MAP3K7, SLC30A8,
TRAPPC1, CNTROB, ASCL2, IPPK, TMEM143, PRKCA, FAM76A, RNF44, PRKCSH, FLRT2, PPP1R12A, EME2, EIF3A, KNOP1, FRG1, PAIP2, AMMECR1L, UBE2E1, FOXN3, NSMF, MSMO1, MYO1D, TRIM50, SDF2L1, CCT8,
GJA4, FKBP6, ACOT12, GPR132, AP3B2, BMP6, PALS2, GALNTL6, LPCAT1, ERLN, LRRC37A3, SLC25A19, DCC, LRAT, ZNF737, FAM227B, DTX1, SCAMP2, TEAD3, ORC5, RAP2A, YDJC, RAPH1, PSAT1, SLC49A4,
CORO2A, DTD1, ARHGAP39, ANXA5, ISLR2, SPATA17, ITM2C, FMR1, DRD4, TSNAXIP1, RANBP10, SLC6A3, TIMM8A, FGFR2, ARGLU1, SCAMP5, ARID1A, EGLN3, PDS5A, CIAO3, CFL2, FDXR, HERC3, EPDR1, FAM86B2,
FAM86B1, TGFB3, TMEM11, SLC35F2, RAB39A, RMND5A, ZFAND5, IQGAP2, PPP2R3A, PAIP1, ZNF503, ZIM3, ACD, GDF7, GGTLC1, CISD2, ZNF599, PRELID1, RAB24, WAPL, MAN1A2, RTKN, GGH, TCF7, ZNF665,
KLF10, FARP2, PRIMA1, SLC9A3, GHITM, AP5B1, FBXO48, APLF, SPOCK3, PHF21B, PNMA8B, TSNARE1, TOLLIP, GLB1L2, CHCHD1, SLC25A33, USP22, CCDC86, PTGFRN, POLA2, DERL2, NCOR2, ADORA2B, NRXN2, FASN,
MAPRE1, KATNBL1, TENM4, ERAP1, PDZRN3, FN3KRP, MBLAC2, ANKRD18A, ICAM4, FOXK2, GAMT, ARAP3, CAMK2A, LRRC42, VEZT, FGD6, SRD5A2, WDR24, PUS10, ZNF423, FAM216A, OSR2, CASK, IBTK, POLR2E,
SLC1A4, SLC35F1, NELFB, U2AF2, ADIPOR1, SLC22A23, SRRM4, CLXN, GRSF1, LRRC32, ERLIN1, PRDM16, CLCN7, CD47, GJB2, H2AC25, H2BC26, ZC3H8, SRXN1, SAP130, IGDCC3, SOCS1, SF3B3, DCAF4L2, HNRNPH2,
TRAF3, TMEM187, FLVCR1, HHIP, COX6C, PIH1D1, RBBP7, SRRT, EPSTI1, HSDL1, DNAAF1, SFMBT1, MMP23B, DEFB4A, TMEM97, FBXO11, SLC12A7, ALPK3, ANP32A, TBC1D10B, PSCA, MYL11, NDUFAF4, SENP3, NOL8,
GGTLC2, MT1H, PCDH7, ELAPOR2, SRCIN1, UQCR10, ZMAT5, ZGPAT, ZNF677, CBFA2T2, CMTR2, MED13L, RNF216, NRG4, MED4, NF2, ZNF253, TMEM266, CSTB, KIF21B, FOXL2NB, RSPO2, FOXL2, PLPPR3, KASH5,
SCMH1, RANBP3, KLF14, EFCC1, KHK, EIF4A2, MAPK11, DLG5, CYP26B1, MCFD2, SMAD7, DNMBP, SERBP1, DRD1, SLC25A21, QKI, BICDL2, RAB29, CARMIL3, KIAA0513, CRISPLD1, ZNF566, CDON, DHX34, PRDM4,
SOX11, MYRF, TTC3, PIGP, SDR39U1, ACVR2A, PIPOX, NPIPA8, TCEAL5, SLC71A1, CYP4X1, TIFA, KCNK3, ICE2, MFSD2A, FOXO1, POM121, IGF1R, PHF13, MAD2L2, SLC6A9, SCYL3, SAYSD1, SNRNP70, YPEL3,
LDLRAD3, SYTL4, MCRIP2, AGO2, NINJ1, LHFPL6, SLC26A6, CTDSPL, MYT1, NBPF8, RASGRP1, ZNF778, FZD5, MMAB, DPM1, DVL1, MRRF, RBM18, PENK, CEP43, DENND1A, SECISBP2, SPATA16, NPB, KLHL36,
IRF8, IFI27L1, ZNF782, DUSP4, FZD9, INTS12, DDX46, MYBBP1A, HSPB9, RAN, CCDC85C, HAPLN3, CHPF, PLPP4, FGFR3, ING5, RNF103-CHMP3, FOSL2, ENDOV, XPNPEP1, ZNF141, ARHGEF3, ZIM2, PEG3, TBC1D9B,
MCRS1, PRPF40B, ABHD3, NUDT11, KIAA0586, ADCY9, GTF2A1, CFAP57, PLAGL1, GFOD1, CYP4F2, RPS6KA4, MAPKAP1, TBC1D3G, DUT-AS1, TBC1D3I, RPL22L1, BEX2, PEX13, ZNF667, MTA2, SH2D6, PSMG1, GRIN2D, KDELR1,
PGPEP1, SCLT1, NPAS2, MLXIPL, MDH1, CBX6, CEBPA, RGS17, COL23A1, DNAJB9, MCM5, THAP5, MVD, PNPLA8, FAM246A, JDP2, ITPR1, NR4A1AS, PHPT1, SUCLA2, DCST2, DCST1, FLRT1, RBM38, GPR68,
KLHL21, OPN1MW3, TRIM45, CTBS, NETO2, EPS15L1, FA2H, TMEM135, CTDP1, PTPRT, NBPF20, NKIRAS1, WDR19, HCFC1, SND1, TMEM138, CYB561A3, SEPTIN1, TIRAP, CYP27C1, CHORDC1, TMBIM6, TENT4A, TARS3, MYO1E,
HID1, DOCK10, TRAPPC10, OLFML2B, WNT7B, NMNAT2, ALG10B, ATG12, CYP24A1, CYP4V2, SMU1, SCGB1D1, GATAD2A, IRX4, BNC1, FZD1, RNF145, SAMD5, MPV17L, TMC7, TMEM26, DOCK3, ADRA1A, RFLNA, TAF1C,
MPST, ZPBP2, PRICKLE2, HERC4, RGL4, TMEM178B, KLF15, AKAP10, KRTAP11-1, TPTEP2-CSNK1E, PPP6R1, TSNAX, KCNB2, MTNAP1, RNF121, THAP10, KIAA1614, WIPI2, RAD9A, TRIM71, PAH, DNAJA2, SYCP2, ZPR1, POPDC1,
CFAP47, PAXIP1, UBE3A, NRARP, ASPHD1, DELE1, SRSF12, MUL1, MAP7D2, CDH22, SETD4, ADAT3, XPNPEP3, RBBP4, PHF10, FAXDC2, ERVMER34-1, ACOT7, ZNF692, CERT1, SYDE2, EFHB, SHISA8, RBMY1B, RAB3A,
DNAJC8, VASH2, PKN3, MCM7, WIPF1, ZNF33B, ACOX1, STARD13, FAM47E-STBD1, TTC39B, FOXC2, EIF1B, FAM163A, TOMM22, UBE2Q1, PARS2, TIMM13, KIF26B, CENPT, ADTRP, SGPP1, ANO6, OTOS, GADD45G, RFTN1,
SATL1, WNT9A, ZNF711, SOX8, LMF1, COL7A1, MROH8, PLXDC1, BCL2L1, PLCD1, USP12, UBL4A, INPP5E, COA8, DMTN, EGLN2, RAB6D, TGFBR2, ARFGAP2, MRPL36, SALL1, TEX38, EFS, NUMA1, DSTYK,
DPF3, ARL5A, STOX2, NUP62CL, MAP4K2, STC2, TMEM41B, DNAAF6, BLACAT1, STAC2, ERICH6B, KCNH2, CXCL5, SLC26A1, ADGRB3, LRP5, CYREN, PDE7A, NBPF14, H2AX, CHRNA5, TRIO, HTRA3, CCNA2, AFG1L,
CACNA1E, SLC6A4, WDR87, SDK1, CCDC117, NBPF15, VAC14, CREG1, CBFB, DRC4, KDSR, COG1, MPHOSPH6, TMEM115, TSPAN5, TMEM181, OGFOD1, TIMM9, TIMM10, SMARCC1, SLC35E1, EDEM1, CHST3, MCOLN2, TMEM263,
CASTOR1, ID2, PI4KA, HSD17B4, GLOD4, KCTD11, MRM3, SPG11, RNF126, JUN, GDF6, PSMD7, CDH2, RNFT1, ASH1L, MSTO1, SQLE, CLSTN1, CPEB2, DAGLB, NPAS3, AP1S3, UGCG, MYOCD, CT45A8,
JOSD1, NDC1, GPR139, GBX1, ADAMTSL1, NDUFB8, SBNO1, PPIL3, VPS33A, RTN4RL2, MYH7B, SLC16A11, SH3KBP1, RNF220, CDCA5, ZFPL1, CRMP1, BICD2, CDK6, PKDREJ, SMYD4, DOC2B, CEP19, ANAPC10, FIGNL2,
TIMP3, STKLD1, PDHA1, PMFBP1, KPTN, MCM6, RHEB, EMC7, CYRIA, HSP90B1, TMEM38B, TRIM13, PRKRIP1, MYH11, BTF3L4, YWHAG, BCL2L12, GPR137, GPC4, KDM7A, FAM114A1, REEP4, DPYSL3, SH3GL1, PPDPF,
FNDC10, CFAP298, CFAP298-TCP10L, RAB33A, PYCR2, ELL2, ISOC2, TRIM41, PTCHD1, KIAA1217, LIMA1, HOXA6, LIPT1, TSGA10, GZF1, SNIP1, LY6S-AS1, PRKAR2A, PHIP, UCP1, DOK5, COG8, UBR5, IQCB1, TXNRD2,
PPIA, PPP1R3A, GPR50, MAML1, TCEANC, NOP9, MTX3, QRICH2, THBS4, HACD3, HIC1, SMCHD1, ATP1A3, HSPA8, MGME1, PLCH1, CCDC110, NRP1, TXNL4A, WNT4, ECE1, RNASE12, TMEM14C, PYCARD, TRAP1,
TBX3, LRRC25, CCBE1, ARMCX4, XPO1, VWC2L, KLF8, PARP1, HECA, NHSL3, GOSR1, EGR2, ATXN3, MBD1, PHLPP2, NADK2, GYPE, CADM2, CBX8, ST8SIA2, TRPM3, KDM4E, DLGAP1, CDH8, DAAM1,
LAGE3, BEGAIN, RADIL, CNBD2, ZHX3, KCNK12, MANEAL, LRRC73, B3GAT2, SNTG2, TNFRSF11A, LEP, GPR137B, MTBP, PRPSAP1, TNFAIP8, CHRNA3, RBFOX3, FLT3, CDPF1, GNAI1, LY6H, SPRTN, NDUFS7, WDSUB1,
RPP40, HS3ST4, ZMAT4, GDF9, TXN2, ZBTB20, SFSWAP, SLC30A4, PINLYP, TMEM131L, SCN4B, GREB1L, CTR9, HOXC9, LHFPL3, PDSS1, SYNCRIP, DMTF1, INSM2, EGLN1, ADCY8, COG2, RPL22, GATB, NUDT8,
TTC9C, HNRNPUL2, ATL2, FMNL3, WTIP, H2AZ2, EPS15, PPP1R3D, TMPO, IGF2, ILRUN, GPR155, MRTO4, EMC1, CDC5L, TTC32, RPS11, MBTPS1, SRSF10, TRAPPC2, OFD1, NOP14, SPAG16, MMS22L, CHST12,
CFAP70, RPS15, STYXL1, MDH2, SPDL1, SMG5, TMEM79, SAXO1, RRAGA, SLC25A4, FBXL5, ZBED11, SRP19, RPL27A, TRIM66, ATF7, BTBD10, ASH2L, CNNM2, CHMP1A, SPATA33, ZNF414, ZNF286A, CD2AP, SLC15A4,
ICMT, MPC2, LSM14A, CIP2A

Gene set: ZBTB33
zinc finger and BTB domain containing 33. This gene encodes a transcriptional regulator with bimodal DNA-binding specificity, which binds to methylated CGCG and also to the non-methylated consensus KAISO-binding site TCCTGCNA. The protein contains an N-terminal POZ/BTB domain and 3 C-terminal zinc finger motifs. It recruits the N-CoR repressor complex to promote histone deacetylation and the formation of repressive chromatin structures in target gene promoters. It may contribute to the repression of target genes of the Wnt signaling pathway, and may also activate transcription of a subset of target genes by the recruitment of catenin delta-2 (CTNND2). Its interaction with catenin delta-1 (CTNND1) inhibits binding to both methylated and non-methylated DNA. It also interacts directly with the nuclear import receptor Importin-α2 (also known as karyopherin alpha2 or RAG cohort 1), which may mediate nuclear import of this protein. Alternatively spliced transcript variants encoding the same protein have been identified.[provided by RefSeq, May 2010] (NCBI Entrez Gene Database, 10009)
Link: https://ncbi.nlm.nih.gov/gene/10009
